Gene list: SMOKING BEHAVIOUR (CIGARETTE PACK-YEARS)
Species: Homo sapiens
Database: Enrichr library GWAS Catalog 2025
Set type: genes mapped to variants associated with a trait
Resource: https://www.ebi.ac.uk/gwas

Genes (13):
WWP2, PDE1C, DBH, CHRNB3, CYP2A6, CYB561D1, CHRNA4, MYO18A, SIX3, TEX29, HYKK, CPNE7, KLC1
